# ZNF492 (zinc finger protein 492)

Organism: Homo sapiens
Source: ChEA3 tissue library, lung
Content: genes co-expressed with the factor in samples of this tissue

Co-expressed genes (300):
PXYLP1, ALG14, TLCD2, MOBP, TRMT9B, IBA57, TCEANC, FAM110D, ARK2C, PPIAL4G, NOVA1, KB-1980E6.2, CRB1, CTD-2062F14.2, ADAMTS18, ASGR1, RP5-928E24.4, GAN, AICDA, TBR1, FOXB1, RPS2P45, CFAP251, CELF5, RP1-296G17.3,
RIPPLY3, POM121L9P, OR8B5P, STAR, SLITRK2, SCLY, IFNL3P1, HS3ST3B1, CRX, ADPRHL1, ZNF284, SYT12, NIFKP4, RP11-329N22.2, MAS1, SYCP3, ZNF285, CICP27, GRIA4, UBE3D, RASA4B, RP11-638L3.4, AC008686.1, TMPRSS11B, AC083899.1,
PCBD2, RND2, KLF15, ADRB1, ABC7-42418200C9.1, GPLD1, NPFFR1, SLC25A48, CSF2RA, GDF7, RPLP0P2, CDKL1, NKAP, ZNF688, NTNG2, ATP8A2, LGI1, MSX1, ERLIN2, ZNF66, GCM1, AMER3, BCL10, OPRK1, TCEANC2,
PROSER3, RBBP8P1, ANKS4B, AC004386.4, MIR9-1HG, PPIL6, PEAK3, FOXI2, AFMID, AC002429.5, AC074141.3, ANKRD34A, AC092638.2, LMOD2, RP11-350E12.5, TMEM41A, RP11-350G24.2, PAK5, FANCD2, FAM76A, DSTNP1, PSD4, CCNDBP1, SFI1, ZNF286B,
FUT2, RP11-628J14.1, SIX3, AC004019.10, MEIOC, GAD2, AFF2, OR7E148P, DNAJB5P1, CCL16, CPEB1, SLC4A1, FKBP9P1, RPL7P41, SPMIP5, ZNF414, EMX2, FIS1, MDGA2, LILRA5, FBXO48, GSTO2, UCN3, CORIN, SHISAL2A,
RPS3AP46, CNGB1, ADCYAP1R1, RP11-503N18.5, MYH7B, SENP2, EXOSC6, IL1RAPL1, MAFA, USP27X, RPS6P21, SKIDA1, HINT3, SLC16A10, LYPD4, CRIPT, FOXP2, MICA, SLC15A1, SLC24A4, PSPN, GPR35, LRRC2, RHD, MS4A10,
SCRG1, CDH4, ICA1L, SLC26A4, HAUS2, MAPKBP1, ZNF578, STRN3, RP11-333E13.4, MMS22L, GOLGA6L22, ZBTB8A, REXO1L6P, LMX1A, C8orf74, RP11-252A24.2, PCDHGB6, BROX, OSTM1, AQR, SALL4, ZNF705D, DCAKD, CHRNA4, ZNF483,
ST8SIA1, CNR2, SRGAP1, DLX6, FAM197Y9, ARIH1, ZNF583, SERAC1, MTHFD2P1, GRID2, JAKMIP2, BOD1L2, C2orf68, CACNA1E, TEDDM1, PCDHB1, RP11-722G7.1, RPL6P21, DPP6, TECTB, XPNPEP3, AC007040.11, CTC-479C5.12, DMRTB1, RP5-964H19.2,
DAW1, NT5DC3, SRGAP2B, AC010886.2, DSTYK, BAG4, AC140725.8, SLC25A16, SHISA9, FAM180B, TEX2, CELF4, EPO, KYNUP3, TAF8, ANKRD62, PHACTR4, GOLGA2P6, DUTP4, KLF8P1, RP11-558F24.2, OR4K5, IRGC, MEP1AP4, SLC4A5,
CST8, AC115115.4, SLC25A5P9, KIF6, AC110754.3, CBX1P5, IGKV3OR22-2, RP11-51E20.1, RP1-131F15.2, DPF1, AC013470.8, SRARP, ADGRG4, RP11-959F10.5, RP11-123C21.2, DRAXIN, RP11-527L4.9, USHBP1, EBF1, RNFT2, ACTG1P16, NUGGC, AC006987.6, VPS53, SLC5A5,
BPNT1, ZNF891, SLC29A4P1, CH507-42P11.1, PGBD4, RPL29P2, GTF2IRD2, ZNF320, KRTAP4-16, AP1M1, ZNF19, GOLGA8S, CCDC170, MTND5P28, RNF150, SERPINE3, LCE1B, RP1-34L19.1, AP1S3, FEM1A, CCNC, GPR37L1, MRPS17P1, CENPUP2, AF165138.7,
HS3ST4, ATP6V0A2, EFCAB12, RPL23AP22, SLC30A7, NOVA2, PPARA, POU5F1P5, UBTFL11, NOS1AP, ASTN1, TSPAN10, GPR157, LRP12, DDHD2, RBMY2FP, IL40, ZBTB25, TERF2, TRIM72, XKR4, SLC29A4, WDR17, BLTP3A, KCTD16
